Organism: Homo sapiens
Source: ChEA3 tissue library, breast
Content: genes co-expressed with the factor in samples of this tissue

Co-expressed genes (300):
FSCB AC138647.1 KCNQ2 AC012362.3 LMAN1L RP11-260N14.1 CLK4 RP11-435I10.6 MTCO3P41 DNM1P49 RP11-467J12.2 AC009500.2 RP11-350G8.4 OR4F1P OR7E1P RP11-451O13.1 AC114755.4 SIGLEC18P RP11-431K24.2 RP11-335E14.1 RP13-34L8.7 CSPG4P5 SUB1P2 OR10A2 RP11-241I20.1
ALG1L13P YWHABP1 RADIL IFNNP TRBV22-1 RP11-2L13.1 RP11-347C12.8 RP11-645C24.4 OR52P2P AL022344.2 FEN1P1 CTC-431G16.3 CH17-333M13.1 RP11-57A19.4 OR7E15P HMGB3P19 DDX18P6 RGP1 TUBB2B ST13P5 HLA-DPA3 RP11-810P12.1 CTD-2197M16.1 PCNAP1 WFDC13
PGA4 RP11-126F18.2 GFY PPIAP19 MARK2P13 MTATP6P21 PANX3 SNRPGP3 OR9I2P RP5-965K10.3 CYP4A26P RP11-146P2.1 RP11-325P15.1 RPSAP17 CHCHD4P3 RP11-121C6.4 CEACAMP11 OR2L3 ZNF426 RPL26P34 ZNF256 MTCO3P35 LL22NC03-84E4.13 HNRNPCL3 RP11-471B18.1
RP3-384D21.2 RYR1 GSTM4 NRBF2P4 RPL21P112 USP17L27 USP17L28 USP17L29 USP17L30 AC013442.1 HNRNPA1P17 DUSP5P2 RP11-353J17.3 NOS2P1 CYP4F24P IGHVII-26-2 RPL22P19 DUX4L7 CHRND KLF17P2 FBXO31 IGLV3-26 TRIM50 CUL1P1 RP11-885B4.2
AP000436.4 RP11-547L9.1 RP11-19P22.6 IGLV3-13 WBP1LP10 CNOT4P1 RP11-560L11.1 MTATP6P22 GOLM2P1 OR5D16 ENPP7P13 CTD-2007F2.1 RP11-347J14.4 PDE6C CHCHD2P5 SCP2D1 ADAM6 RPL29P30 RPS6P23 MIOXP1 RP11-692C23.1 RP13-75G22.1 KRT8P13 FTLP5 RP11-407N8.4
FAM86B3P BANF2 WFDC10A RP11-666O2.1 RP11-822E23.4 RP5-1053E7.3 OTOL1 RPL31P47 RP11-378I6.2 CST11 USP17L24 USP17L25 USP17L26 ISCU BSNDP4 RPS2P2 RLBP1 CH17-8C20.4 RP11-822E23.5 RP11-643N23.1 DEFB107A ZNF343 BIN1 TPTE2P3 OR2N1P
KRT18P2 RP11-395M19.1 TIMM21 HIPK4 OR7E105P RP11-736K12.1 OR5B19P RP11-697E2.12 FOXN3P1 RP11-1114A5.6 OR10AC1 TMEM114 CLUHP8 RP11-274J7.3 RP11-174F8.1 AC026369.1 DUX4L20 DUX4L22 DUX4L23 DUX4L24 PGA3 MTND5P25 PIGZ OR11H6 RP11-72M10.8
LHX3 RP11-15B24.3 NELFA TTLL2 RPSAP62 MTND6P6 RP11-153M7.1 ZNF557 PGLYRP4 SLC16A1P1 RP11-16O13.1 RASSF5 DEFB107B IFNL4P1 GFRA4 RP11-19P22.2 CYP3A51P TAS2R42 CTD-2206N4.4 FAM90A17 RP11-462H3.2 TAS2R5 DSTNP2 GS1-111G14.1 ZNF707
RP11-810K23.6 KIF2B NUBP1 RP11-51L5.4 HS3ST6 RP11-1109M24.15 TATDN3 CD5 HTR1D OR4N1P RPL4P1 RP5-1128N12.2 IGHVIII-26-1 NAALADL1 AP000654.5 B9D1 OR52E6 AC079776.4 RP1-43O17.2 ZNF90P2 UBTFL1 NPAS1 RPSAP63 RP11-420A21.1 OR4C12
NPAP1P2 OR4X2 TPK1 TLX1 MCIDAS TRIM34 FOXN4 CEACAMP10 KIAA1755 AC012454.4 AC105339.1 COQ8A RP11-203I16.7 TACR3 SPNS2 AC006466.5 AC092642.1 ZNF454 FKBP6 CYP3A7-CYP3A51P UNCX CSPG4P4Y OR4K14 CSPG4P3Y ZPR1P1
OR4A16 KCNS2 MTCO3P45 AC005351.1 GJB3 RFPL4AP1 LRTM2 GSC SLC2A7 HSD11B2 MRPS18AP1 RP13-580B18.1 KCNJ9 HAUS4P1 KRTAP10-7 POMGNT2 RNF112 KIRREL3 ARNT2 SULT4A1 RP11-566K19.5 SLC2A3P2 LRRC37A7P PPATP1 ZNF230
RP11-627D16.2 SPN STK11IP CH17-164J11.1 SPRR4 VRTN ATP6V0D1 C1QL2 ARL2BPP3 IL22 TMPRSS11BNL RPL13AP17 MLIP DNM1P34 GDF3 OR5D17P RP11-267N12.2 DUX4L21 RP11-257I8.1 AC005682.6 MBOAT4 RP11-443I9.1 RP5-828K20.1 REC114 RP11-15J10.8

Transcription factor: LEUTX (leucine twenty homeobox)
